Organism: Xenopus tropicalis
Source: Alliance of Genome Resources disease annotations
Evidence codes: IEA electronic annotation

Associated genes (1):
- stat2 (signal transducer and activator of transcription 2): implicated via orthology, IEA based on STAT2 (Hsa)

Disease: immunodeficiency 44
A primary immunodeficiency disease characterized by increased susceptibility to viral infections and adverse multisystemic reaction to vaccination with apparent defects in mitochondrial fission and fusion that has material basis in homozygous or compound heterozygous mutation in the STAT2 gene on chromosome 12q13.3.
Identifier: DOID:0111975
Synonyms: IMD44; PRIMARY IMMUNODEFICIENCY WITH POST-MEASLES-MUMPS-RUBELLA VACCINE VIRAL INFECTION
Parent terms: is a autosomal recessive disease; is a primary immunodeficiency disease
